Chlamydia trachomatis: curated Gene Ontology annotations
Source: UniProt-GOA
Evidence codes: EXP inferred from experiment; IDA direct assay; ISS sequence or structural similarity

5'-3' DNA helicase activity (molecular function, GO:0043139)
- P0CE16 (Probable plasmid replicative DNA helicase): enables, ISS

ATP hydrolysis activity (molecular function, GO:0016887)
- P0CE16: enables, ISS

extracellular region (cellular component, GO:0005576)
- incA (Inclusion membrane protein A): located in, ISS

pathogen-containing vacuole membrane (cellular component, GO:0140221)
- incA: located in, IDA PMID:9826388

symbiont-mediated perturbation of host actin cytoskeleton via actin polymerization (biological process, GO:0141033)
- tarP (DUF1547 domain-containing protein): involved in, EXP PMID:22465117; involved in, EXP PMID:17028176
